Transcription factor: Stat2 (signal transducer and activator of transcription 2) (part 2 of 3)
Species: Mus musculus
Database: UniBind robust binding sites
Method: ChIP-seq peaks with a well-placed motif match, within 1000 bases of a transcription start site; from most of the collection's experiments

Genes with a site, most supported first, continued:
Ap5s1, Pank2, Prnp, Prn, Tmem230, Pcna, ENSMUSG00000087377, Shld1, Mcm8, Trmt6, Snrpb2, Dtd1, Naa20, Crnkl1, Cfap61, Ralgapa2, Apmap, Fkbp1a, ENSMUSG00000087433, Csnk2a1, Bcl2l1, ENSMUSG00000089898, Tm9sf4, Pofut1, Plagl2,
Kif3b, Cdk5rap1, Zfp341, ENSMUSG00000097602, Raly, Eif2s2, Uqcc1, Nfs1, Romo1, Cnbd2, Scand1, Norad, ENSMUSG00000074629, Samhd1, Rbl1, Ctnnbl1, Tti1, Rprd1b, Snhg17, Ift52, Ttpal, 0610039K10Rik, Ywhab, Sdc4, Pigt,
Dnttip1, Wfdc3, Ctsa, Neurl2, Pcif1, Ncoa5, Cd40, Slc35h1, Elmo2, Trp53rka, Ncoa3, Gm11464, Prex1, Trp53rkb, Stau1, Ddx27, Znfx1, Zfas1, Gm25878, ENSMUSG00000098430, Slc9a8, Rnf114, Spata2, Ube2v1, ENSMUSG00000085914,
Gm20431, Peds1, Gm14321, Mocs3, Dpm1, ENSMUSG00000093752, Zfp217, Rtf2, LOC118568483, Rae1, Pmepa1, Pmepa1os, Gnas, Atp5f1e, Adrm1, Rps21, Mir3091, Cables2, Ythdf1, Arfgap1, Ppdpf, Gmeb2, Zgpat, Arfrp1, Tpd52l2,
Prpf6, Tcea2, Polr3k, Mrps28, Tpd52, Zbtb10, Rbis, Gyg1, Tbl1xr1, Gm43672, Tnfsf10, Rpl22l1, ENSMUSG00000103827, Sec62, ENSMUSG00000097786, Phc3, Prkci, Skil, Ttc14, Dnajc19, Dcun1d1, ENSMUSG00000085655, Acad9, Ccna2, Bbs12,
Hspa4l, Plk4, Mfsd8, Abhd18, Gm2011, 6430590A07Rik, Larp1b, Jade1, Naa15, Gm37170, Gm20402, Ufm1, Commd2, Tsc22d2, Serp1, Eif2a, Siah2, 4930593A02Rik, ENSMUSG00000036381, Mbnl1, Dhx36, Tiparp, 4931440P22Rik, Ccnl1, Gm37305,
Mfsd1, 1110032F04Rik, Gm17641, Kpna4, Pdcd10, Ppid, Tmem131l, ENSMUSG00000074513, Fbxw7, Gatb, ENSMUSG00000085527, Rps3a1, Gm37933, Mrpl24, Mettl25b, Isg20l2, Mef2d, 1700113A16Rik, Cct3, Tsacc, Smg5, Slc25a44, Ubqln4, Ssr2, Khdc4,
Gm43714, Msto1, Ash1l, Dap3, Mtx1, Krtcap2, Cks1b, Shc1, Pygo2, Ube2q1, 4632404H12Rik, Tpm3, Gm23723, Gm43712, Rab13, Rps27, Jtb, Crtc2, Ints3, Snx27, Pogz, Rfx5, ENSMUSG00000084846, Zfp687, ENSMUSG00000085956,
Psmd4, Vps72, Lysmd1, Scnm1, Mir8099-1, Cers2, ENSMUSG00000093424, Setdb1, Mcl1, Prpf3, Gm26594, Mrps21, C920021L13Rik, Ciart, Vps45, Otud7b, H2ac18, Gm20634, ENSMUSG00000105610, H3c13, ENSMUSG00000064796, Terc, ENSMUSG00000087610, Rbm8a, 6330549D23Rik,
Rnf115, Polr3c, Gphr, Gja5, Sec22b, Gm15999, Gdap2, Wdr3, ENSMUSG00000106227, Slc22a15, Sike1, Csde1, Hipk1, Dclre1b, Ap4b1, Gm43064, Kcna3, Lamtor5, Strip1, ENSMUSG00000078604, Csf1, Gnai3, Sars1, Tmem167b, Taf13,
Clcc1, Stxbp3, Eeig2, Prmt6, ENSMUSG00000105509, Dph5, A930005H10Rik, Rtca, Dbt, Sass6, Trmt13, Slc35a3, Agl, Abcd3, Snora24, ENSMUSG00000104960, Alpk1, Tifa, Ap1ar, Gm43653, Sec24b, Aimp1, Tbck, Ppa2, Gm43254,
Cenpe, Ube2d3, 4930539J05Rik, Gm42822, H2az1, ENSMUSG00000105676, Dnajb14, Lamtor3, Gm43689, Trmt10a, Mttp, Rap1gds1, Stpg2, Gtf2b, Selenof, Hs2st1, Sh3glb1, Spata1, Gng5, Rpf1, Prkacb, Dnajb4, Fubp1, Acadm, Lrriq3,
Fpgt, Zranb2, ENSMUSG00000105834, Srsf11, Lrrc40, Gm43362, Tmem68, Tgs1, ENSMUSG00000085295, Plekhf2, Ccne2, Virma, Tmem67, Otud6b, Pip4p2, Nbn, Rmdn1, Ccnc, Pnisr, Coq3, Fbxl4, Map3k7, ENSMUSG00000087049, Casp8ap2, ENSMUSG00000081592,
Lyrm2, Pnrc1, Rngtt, Gm11934, Rars2, Orc3, Smim8, Zfp292, C9orf72, ENSMUSG00000084828, Tzmp1, Topors, Aptx, Smu1, Nfx1, Nol6, Ubap2, Ccl27a, Pigo, Tln1, Creb3, Gba2, Rgp1, Clta, Rnf38,
Melk, Tomm5, Exosc3, Ncbp1, Tstd2, Tex10, Rnf20, Rad23b, Klf4, Elp1, Abitram, Ecpas, E130308A19Rik, Snx30, Wdr31, Tlr4, Zdhhc21, Klhl9, Gm26566, Caap1, Plaa, Mysm1, ENSMUSG00000086251, Jun, Tm2d1,
ENSMUSG00000088548, Patj, Itgb3bp, Pgm1, Jak1, Leprot, Mier1, Oma1, Usp24, Ttc4, Magoh, Orc1, Prpf38a, Btf3l4, Cdkn2c, Cmpk1, Gm24045, Efcab14, Atpaf1, Mob3c, Faah, Nsun4, Rad54l, ENSMUSG00000028698, Tmem69,
C530005A16Rik, Ccdc163, Mmachc, Btbd19, ENSMUSG00000096280, Rnf220, ENSMUSG00000087228, Dmap1, Slc6a9, Med8, Szt2, Ebna1bp2, Cfap57, Ppih, Ppcs, Zmynd12, Exo5, Rlf, Macf1, Mycbp, Utp11, Mtf1, Yrdc, 1110065P20Rik, Cdca8,
Airim, Gnl2, Dnali1, Snip1, Thrap3, Map7d1, Adprs, Psmb2, AU040320, Ncdn, Sfpq, Yars1, S100pbp, Tmem234, Eif3i, Txlna, Khdrbs1, Zcchc17, Snrnp40, Pum1, Srsf4, Ythdf2, Taf12, Snora16a, Snhg12,
ENSMUSG00000105911, Rcc1, Med18, Eya3, Rpa2, ENSMUSG00000081647, Wasf2, Gpatch3, Gpn2, Pigv, Arid1a, Hmgn2, Dhdds, Zfp593, Rsrp1, Syf2, Runx3, Srsf10, Lypla2, Eloa, Cdc42, Ece1, Eif4g3, Hp1bp3, Mul1,
Rcc2, Necap2, Zbtb17, Spen, Dnajc16, Prdm2, Mfn2, Ubiad1, Pgd, Lzic, Nmnat1, Pik3cd, Rere, Park7, Vamp3, Zbtb48, Nol9, Tas1r1, Acot7, Icmt, A430005L14Rik, Dffb, Cep104, Lrrc47, Rer1,
Morn1, Ski, Faap20, Slc35e2, Cdk11b, Gm16023, Ssu72, Aurkaip1, Ube2j2, Sdf4, B3galt6, Gm37090, Gm16008, Cdk6, Fam133b, Gm43017, Krit1, Ankib1, Cyp51, Cldn12, Gtpbp10, Tmem243, Dmtf1, Gm29254, Rsbn1l,
Psmc2, Dnajc2, Orc5, 6030443J06Rik, ENSMUSG00000106269, Tomm7, Snhg26, Fastk, Nub1, Rheb, Xrcc2, Rbm33, Nom1, Ube3c, Slc35f6, Mir5625, Cenpa, Agbl5, Ost4, Ppm1g, Ift172, Zfp512, ENSMUSG00000106950, Mrpl33, Rbks,
Babam2, Ppp1cb, Gm43312, Prr14l, Depdc5, Ywhah, Fam53a, ENSMUSG00000097271, Tmem129, Tacc3, Nelfa, Sh3bp2, Trmt44, Acox3, Grpel1, 2210406O10Rik, Tbc1d14, Bloc1s4, Gm43701, Man2b2, Stx18, Zbtb49, Lyar, Slc2a9, Cpeb2,
Gm43184, Gm43183, Lcorl, ENSMUSG00000105459, ENSMUSG00000029089, Dhx15, 9230114K14Rik, Tbc1d19, Tmem156, Rfc1, Lias, Rpl9, Smim14, Gm43552, ENSMUSG00000107195, N4bp2, ENSMUSG00000106978, Rhoh, Slc30a9, Commd8, Sgcb, Gm43799, Srd5a3, Exoc1, Cep135,
Aasdh, Ythdc1, Grsf1, Mob1b, Gm9958, Ankrd17, Mthfd2l, Rchy1, Thap6, G3bp2, Sdad1, Art3, Nup54, Ccng2, Cnot6l, Mrpl1, Bmp2k, Gm9484, Sec31a, 5430416N02Rik, ENSMUSG00000098711, ENSMUSG00000098793, Gm42690, Lin54, Abraxas1,
Gm43514, Nudt9, Gm43545, Gbp10, ENSMUSG00000105826, Lrrc8c, Lrrc8d, Zfp644, Gm28039, Btbd8, Gm26692, ENSMUSG00000105421, Dipk1a, Mtf2, Dr1, Pigg, Gm43081, Atp5me, ENSMUSG00000118523, Golga3, ENSMUSG00000086247, Ankle2, ENSMUSG00000104970, Pole, Pxmp2,
Ddx51, Noc4l, Tfip11, Sart3, Iscu, Usp30, Kctd10, Ube3b, Mlec, Rnf10, Cox6a1, ENSMUSG00000107288, Gcn1, Rab35, 1110006O24Rik, Fbxw8, Rbm19, Oas1a, Ptpn11, Atxn2, Tctn1, Pptc7, Vps29, Rad9b, Kdm2b,
4932422M17Rik, Denr, Vps37b, ENSMUSG00000106261, Arl6ip4, Cdk2ap1, Sbno1, ENSMUSG00000099144, Ddx55, Ran, Sfswap, ENSMUSG00000104873, Zfp11, Mrps17, Psph, Cct6a, Chchd2, Vkorc1l1, Asl, Crcp, Tpst1, Tmem248, Gm6598, Sbds, Tyw1,
Gtf2ird2, Ncf1, Rfc2, Eif4h, Abhd11, Baz1b, Nsun5, Styxl1, Mdh2, Dtx2, Rasa4, Polr2j, Srrt, Pop7, 9130604C24Rik, Zkscan1, Zscan21, Zfp113, Cops6, Ap4m1, Mcm7, Chlsn, Zfand2a, Snx8, Eif3b,
Iqce, Brat1, Sdk1, Ap5z1, Fbxl18, Gm43378, Rnf216, Spdye4b, Rbak, Ints15, Gm42501, Zdhhc4, ENSMUSG00000089889, Rac1, Eif2ak1, Ccz1, ENSMUSG00000093856, Zkscan5, Zfp655, Rnf6, Cdk8, Slc7a1, Ubl3, Gm15409, ENSMUSG00000108207,
Hmgb1, N4bp2l2, ENSMUSG00000106734, Pon2, Slc25a13, Sdhaf3, Gm26774, C1galt1, Glcci1, A430035B10Rik, Coxfa4, Tmem168, Samtor, Ing3, Pot1a, Gcc1, Rbm28, Impdh1, Hilpda, Zc3hc1, Tmem209, Lncpint, Slc35b4, Nup205, Stmp1,
Trim24, Ubn2, Luc7l2, Parp12, 4930599N23Rik, Braf, Ssbp1, Tpk1, Ezh2, Lrrc61, Gimap9, Gimap6, Gm28053, Gimap1, Malsu1, Tra2a, Hnrnpa2b1, Cbx3, Tax1bp1, Gm43966, Lsm5, Avl9, Ppm1k, Herc3, Smarcad1,
Mad2l1, Gng12, ENSMUSG00000053442, Serbp1, Eif2ak3, Chmp3, ENSMUSG00000107406, Mat2a, Particl, Tgoln1, Kcmf1, Mrpl53, ENSMUSG00000087578, Mogs, Ino80b, Dguok, Tprkb, Nat8f1, Timcc, Snrpg, C87436, ENSMUSG00000101655, Snrnp27, Aak1, 2610306M01Rik,
Gfpt1, Copg1, Rab7, Eefsec, ENSMUSG00000107561, Ruvbl1, ENSMUSG00000097693, 1810044D09Rik, Xpc, Lsm3, Ccdc174, Gm44712, Slc25a26, Gm44065, Shq1, Trnt1, Crbn, Bhlhe40, 0610040F04Rik, Rad18, Thumpd3, Gm43868, Setd5, Gt(ROSA)26Sor, Mtmr14,
Tada3, Arpc4, Emc3, Fancd2, Vhl, Sec13, Atg7, Mkrn2, Rpl32, Snora7a, Tmcc1, Washc2, 9530062K07Rik, Zfp422, Csgalnact2, Fbxl14, Rad52, ENSMUSG00000097831, Ninj2, Kdm5a, Atp6v1e1, Bid, Gm44148, M6pr, Necap1,
Phb2, Emg1, Ing4, Gm44597, Nop2, Gapdh, Mrpl51, Ncapd2, Tapbpl, Tnfrsf1a, ENSMUSG00000101191, Ferry3, Ccnd2, Itfg2, Gm44000, 2310001H17Rik, Gm44182, Magohb, Gm44958, Ybx3, Smim10l1, Etv6, Lrp6, Gpr19, 2810454H06Rik,
Lockd, H4c16, Gm43969, Aebp2, Gm44013, Pyroxd1, Etfrf1, Dnai7, Fgfr1op2, Ints13, Med21, Stk38l, Ppfibp1, Mrps35, Ccdc91, ENSMUSG00000072660, Etfbkmt, Cnot3, ENSMUSG00000085039, Ppp1r12c, Ppp6r1, Gm44878, Hspbp1, Zfp628, Ssc5d,
Zfp865, Zfp784, U2af2, Gm45133, Epn1, Zfp787, Gm45841, Gm36371, ENSMUSG00000098900, ENSMUSG00000110105, Clcn4, Mir5620, Zfp606, Zfp110, Rps5, Zbtb45, Chmp2a, Mzf1, Arhgap35, Ap2s1, Sympk, Foxa3, Dmwd, Ercc1, Gemin7,
Clasrp, Gm16174, Pvr, ENSMUSG00000090075, Zfp235, Smg9, Rps19, Dmac2, Snrpa, Actmap, Itpkc, Pld3, 2310022A10Rik, Zfp60, Zfp59, Zfp974, Zfp780b, Psmc4, Supt5, Zfp36, Gm44710, Lgals7, Psmd8, Zfp420, Zfp260,
Zfp382, Rbm42, Usf2, Gm17077, Uba2, Garre1, ENSMUSG00000086184, Lsm14a, ENSMUSG00000108732, ENSMUSG00000097509, Uri1, Pop4, Gm28453, Zfp175, Gm44818, 1700028J19Rik, 2410002F23Rik, Gm28496, Pold1, Vrk3, Zfp473, Atf5, ENSMUSG00000074141, Nup62, Akt1s1,
Tbc1d17, Mir707, Pnkp, Med25, Ap2a1, Irf3, Bcl2l12, Rps11, Plekha4, Dbp, Grwd1, ENSMUSG00000110020, Kdelr1, Nomo1, Gtf2h1, Hps5, Gm5331, Tsg101, Herc2, Gm34121, Ube3a, Mkrn3, Klf13, Mtmr10, Gm45212,
Mphosph10, Mcee, Snrpa1, Selenos, Gm45081, Chsy1, Lrrc28, Chd2, Isg20, Polg, ENSMUSG00000108599, Pex11a, Wdr93, Ap3s2, ENSMUSG00000097699, Sema4b, Vps33b, Sec11a, Zfp592, Gm44899, Rps17, 2900076A07Rik, Whamm, Hdgfl3, Efl1,
Saxo2, Mex3b, ENSMUSG00000109383, Il16, Tlnrd1, Hikeshi, Picalm, 2310010J17Rik, Crebzf, Tmem126a, Gm44907, Ndufc2, Clns1a, Rsf1os2, Rps3, Snord15a, Pold3, Ucp2, Rab6a, Arap1, Clpb, Xntrpc, Rnf121, Xndc1, Rrm1,
Or52b3, Trim21, Trim5, ENSMUSG00000052749, Rrp8, Ilk, Mrpl17, Gvin2, Tmem9b, 4930431P19Rik, Dennd5a, Ipo7, Zfp143, ENSMUSG00000073867, Rnf141, Eif4g2, Gm15994, Copb1, Arl6ip1, Thumpd1, Rexo5, Eri2, Dcun1d3, Polr3e, Cog7,
Gm44987, Rbbp6, ENSMUSG00000108452, Tnrc6a, Spns1, Nfatc2ip, Rabep2, Sh2b1, Tufm, Eif3c, Gm25579, Cln3, Sgf29, 2510046G10Rik, Bola2, Slx1b, Aldoa, Ino80e, Hirip3, Mvp, Maz, Cd2bp2, Zfp771, Zfp688, Prr14,
Stx4a, Zfp668, Zfp646, Kat8, Fus, Armc5, Zfp696, Sec23ip, Gm44672, Wdr11, Plekha1, ENSMUSG00000086108, 2310057M21Rik, Abraxas2, Edrf1, Zfp511, Tubgcp2, Mtg1, Sirt3, Psmd13, Pgghg, Rnh1, Phrf1, Slc25a22, Rplp2,
Chid1, Mob2, Mrpl23, Tssc4, Insr, Xab2, Pet100, Trappc5, Gm45231, Timm44, Ccl25, Elavl1, Gm7461, Gm6410, Lig4, Abhd13, Naxd, Ing1, Arhgef7, Cul4a, Pcid2, Lamp1, Tfdp1, Cdc16, Upf3a,
Champ1, Xkr5, Gm10060, 6820431F20Rik, Mrps31, Gm45453, Smim19, Slc20a2, Kat6a, Golga7, Gm45412, Tacc1, Ash2l, Rnf170, Hook3, Gm45692, Brf2, Tti2, Snord13, Mak16, Ppp2cb, Gsr, Saraf, Gm29243, Tnks,
ENSMUSG00000054247, Vps37a, Cnot7, Cenpu, Rwdd4a, Trappc11, Cdkn2aip, E030037K01Rik, Spcs3, Hmgb2, Clcn3, ENSMUSG00000045746, Tmem192, Marchf1, Naf1, Nat2, Atp6v1b2, Slc18a1, Zfp930, Zfp868, Zfp866, Gm20422, Atp13a1, Gatad2a, Slc25a42,
Cope, Ddx49, Uba52, Ssbp4, Gm45546, Lsm4, Pik3r2, ENSMUSG00000100691, Ocel1, Mrpl34, Unc13a, Zfp617, Rab8a, Gm16091, Ap1m1, Cherp, Sin3b, Hmgxb4, Mcm5, Tmem184c, Slc10a7, Rbmxl1, Anapc10, Abce1, Smarca5,
Il15, Noazfp, Elmod2, Dnajb1, Pkn1, Gm45778, Mir8111, Dcaf15, D8Ertd738e, Rad23a, Trir, Fbxw9, A230103J11Rik, Dhps, Lonp2, Tent4b, Brd7, Nod2, Chd9, Nudt21, Ogfod1, Nup93, Polr2c, Setd6, Cnot1,
4930513N10Rik, Ciao2b, Atp6v0d1, ENSMUSG00000104168, Ctcf, Carmil2, Nutf2, ENSMUSG00000110586, Edc4, Pskh1, Psmb10, Dus2, Ddx28, Tango6, Utp4, Chtf8, Derpc, Terf2, Mir7075, Cyb5b, Psmd7, Txnl4b, Dhx38, Dhodh, Ist1,
Vac14, Ddx19a, Ddx19b, Glg1, Mlkl, Wdr59, Znrf1, Zfp1, Wwox, Cmc2, Cenpn, Gan, Taf1c, Zdhhc7, A130014A01Rik, Gse1, Cox4i1, Emc8, Gm27021, Map1lc3b, Klhdc4, ENSMUSG00000077421, Banp, Gm27011, Zc3h18,
Rnf166, Ctu2, Piezo1, Cdt1, Acsf3, Gm39271, Ankrd11, 2810013P06Rik, Cdk10, Tcf25, Nup133, Gm45890, Abcb10, Taf5l, Cog2, Fsaf1, Gnpat, Egln1, Tsnax, Coa6, Rbm34, Gm10720, Gm10717, Gm10715, Mir101c,
Alkbh8, Msantd4, Casp1, Dcun1d5, Dync2h1, Birc2, Mtmr2, Cep57, Fam76b, Sesn3, Cwc15, Kdm4d, Mre11a, Ankrd49, Med17, Bkgd, Taf1d, Smco4, Chordc1, Zfp558, Zfp426, Zfp266, Zfp846, Fbxl12os, Gm48069,
Fbxl12, Ubl5, Ppan, Eif3g, Dnmt1, Mrpl4, Fdx2, Gm49373, Cdc37, Pde4a, Keap1, Kri1, AB124611, Prkcsh, Odad3, Zfp653, Gm16845, Gm49318, Elof1, ENSMUSG00000111856, Anln, Rp9, Dpy19l1, Gm47772, Herpud2,
Gm29642, Snx19, ENSMUSG00000111109, Aplp2, Gm27201, Dcps, Ddx25, Pus3, Ccdc15, Robo3, Zfp202, Sorl1, Arhgef12, Cbl, Hinfp, H2ax, ENSMUSG00000105072, Gm48853, Vps11, Phldb1, Kmt2a, ENSMUSG00000110773, Ube4a, Cd3e, Gm48720,
Il10ra, Bud13, Usp28, Il18, Pih1d2, Nkapd1, Dlat, Ppp2r1b, Rdx, Poglut3, Cul5, Gm16124, Fbxo22, ENSMUSG00000097111, Hmg20a, Peak1, Snupn, Man2c1, Man2c1os, Commd4, Arid3b, Ubl7, Stoml1, Bbs4, Arih1,
Hexa, Lrrc49, Rplp1, Glce, Mir5133, Fem1b, Map2k5, Aagab, Iqch, Rpl4, Zwilch, Map2k1, Dis3l, Pdcd7, Zfp609, Trip4, Csnk1g1, Rps27l, Bnip2, Gm28731, Sltm, Mindy2, Rfx7, 4930509E16Rik, Pigb,
Pigbos1, Arpp19, Mapk6, 4933433G15Rik, Tmod3, Cilk1, Cgas, Cdc50a, 4930429F24Rik, Phip, Cyb5r4, Syncrip, Bcl2a1d, Gm37560, Dipk2a, Slc9a9, U2surp, Gm28424, Rnf7, Rasa2, Pxylp1, Nmnat3, Mrps22, Armc8, Cep63,
Anapc13, Topbp1, Dnajc13, Gm37563, Mrpl3, Atp2c1, Pik3r4, Alas1, Gm33564, Poc1a, Rad54l2, Dcaf1, Hemk1, Rbm5, Traip, Gmppb, Usp4, Klhdc8b, Ccdc71, Usp19, Arih2, Map4, Dhx30, Kif9, Klhl18,
Pdcd6ip, Clasp2, Ubp1, Cnot10, Dync1li1, Cmtm7, Tgfbr2, Cmc1, Gm17399, Acaa1a, Wdr48, Gm2449, Rpsa, Eif1b, D830035M03Rik, Ctnnb1, Ss18l2, Higd1a, ENSMUSG00000111079, Zfp445, 1110059G10Rik, Kif15, Exosc7, Zdhhc3, Plp2,
Gpkow, Praf2, Otud5, Pim2, Cybb, Bcor, Usp9x, Ndufb11, Rbm10, Uxt, A230072C01Rik, Slc25a5, Steep1, Rpl39, Nkap, Cul4b, Mcts1, Stag2, Utp14a, Rbmx2, Phf6, Hprt1, Ints6l, Htatsf1, F9,
ENSMUSG00000090546, Vma21, F8a, Bcap31, Abcd1, Gdi1, ENSMUSG00000015290, Fam3a, Mtcp1, Brcc3, Cmc4, Tasl, Pola1, Zfx, Las1l, Yipf6, Pdzd11, Kif4, Taf1, Xist, Jpx, ENSMUSG00000099189, ENSMUSG00000081004, Rlim, Abcb7,
5530601H04Rik, Pbdc1, Atp7a, Gpr174, 2810403D21Rik, Cstf2, Zmat1, Morf4l2, Slc25a53, Tsc22d3, Acsl4, Mbtps2, Rps6ka3, Syap1, Siah1b, Ofd1, Trappc2, Tceanc, Tmsb4x, Msl3, Hccs, Gm15246, Mid1, G530011O06Rik, ENSMUSG00000086695,
Lypla1, Gm37988, Rb1cc1, ENSMUSG00000090031, Pcmtd1, Lactb2, Rpl7, Tmem70, Tmem14a, Kcnq5, Smap1, Gm26418, Lmbrd1, Ptp4a1, Rab23, Zfp451, Mir5103, ENSMUSG00000102336, Arhgef4, Smim39, Lman2l, Cox5b, Zap70, Tmem131, Vwa3b,
ENSMUSG00000102231, Eif5b, Txndc9, Rev1, Chst10, Rpl31, Rnf149, Map4k4, Il18rap, ENSMUSG00000041878, Uxs1, Tpp2, Tex30, Wdr75, Slc39a10, Gm8357, Nabp1, Gm17767, Stat4, Nemp2, Mfsd6, Inpp1, Hibch, Asnsd1, Gm28551,
Asdurf, Stk17b, Gm37863, Ccdc150, Pgap1, 1700066M21Rik, 4930558J18Rik, Maip1, Tyw5, Sgo2a, Clk1, Ndufb3, Hycc2, Gm20257, Cflar, Gm37760, Stradb, Trak2, Fzd7, Bmpr2, Ica1l, Cyp20a1, Raph1, ENSMUSG00000085965, Gm37198,
ENSMUSG00000102549, Ctla4, Nrp2, ENSMUSG00000098850, ENSMUSG00000086721, Ccnyl1, 2810408I11Rik, ENSMUSG00000102140, Idh1, Pikfyve, Map2, Kansl1l, Acadl, Lancl1, Ikzf2, Atic, ENSMUSG00000094050, ENSMUSG00000093956, ENSMUSG00000093843, Smarcal1, Tmbim1, Ctdsp1, Cnot9, Usp37, Zfp142,
Bcs1l, Ttll4, Cyp27a1, Cnppd1, Retreg2, Zfand2b, ENSMUSG00000099204, Dnajb2, Gm28294, Resp18, Farsb, Serpine2, Gm37645, Gm38062, A630001G21Rik, Mir8096, ENSMUSG00000094834, Cab39, Itm2c, Armc9, Nucleolin, ENSMUSG00000073627, ENSMUSG00000101328, Ptma, Pde6d,
Dis3l2, Glrp1, Arl4c, Lrrfip1, Ube2f, Ilkap, Per2, Asb1, Gpc1, Capn10, Pask, Ppp1r7, Stk25, Gm28536, D2hgdh, Gm53038, Gm37779, Zcchc2, Gm7160, Tsn, Ralb, Ptpn4, Tmem177, Ccdc93, Rab3gap1,
Zranb3, R3hdm1, Mcm6, Cxcr4, Fcmr, Mapkapk2, Gm37954, ENSMUSG00000099959, Srgap2, Fam72a, Ctse, F730311O21Rik, Tmcc2, Dstyk, Rbbp5, 6030442K20Rik, Cyb5r1, Klhl12, Gm37935, Ptpn7, Ptprv, Arl8a, Rnpep, Ipo9, Phlda3,
Lad1, Camsap2, Ddx59, 9230116N13Rik, ENSMUSG00000104509, Zfp281, Platr23, Nek7, 2310009B15Rik, Dennd1b, Zbtb41, Aspm, Rgs2, ENSMUSG00000077516, Ptgs2, Ptgs2os, Ptgs2os2, ENSMUSG00000102095, Ivns1abp, ENSMUSG00000100954, Rnf2, Edem3, 2810414N06Rik, Colgalt2, Lamc1,
Gm46246, Rgs16, Rgsl1, Gm9530, Stx6, Xpr1, Qsox1, Abl2, Mrps14, Gm37729, Zbtb37, Gas5, Gm26224, Gm22357, Gm22489, Fasl, Suco, Prrc2c, Kifap3, Slc19a2, 1700029M03Rik, Sft2d2, Rcsd1, Gm37856, Pogk,
Uck2, ENSMUSG00000102909, Mgst3, Pbx1, Uap1, Gm37748, Dusp12, Gm26620, Fcgr4, Cfap126, Mpz, Sdhc, Fcer1g, B4galt3, Ufc1, Mir7683, Pex19, Gm37145, Tagln2, ENSMUSG00000104351, Slamf8, Ifi205, Opn3, Chml, Sdccag8,
Cep170, Akt3, Ahctf1, ENSMUSG00000073486, Cdc42bpa, Psen2, Gm31728, Gm37033, Parp1, Pycr2, Ephx1, Trp53bp2, ENSMUSG00000073482, ENSMUSG00000102234, Capn2, Disp1, Mtarc1, Rab3gap2, Eprs1, ENSMUSG00000097261, Cenpf, Angel2, Flvcr1, ENSMUSG00000097845, D730003I15Rik,
Pacc1, Ints7, Dtl, Lpgat1, Rcor3, Utp25, A330023F24Rik, Gm16897, ENSMUSG00000099208, Esr1, Fbxo5, Mtrf1l, Ipcef1, Ulbp1, Nup43, Zc3h12d, Tab2, Stxbp5, ENSMUSG00000112146, Adgb, Shprh, Hivep2, Adgrg6, Txlnb, Gm20655,
Heca, Reps1, Slc35d3, Map3k5, Mtfr2, Ahi1, Myb, Gm33728, E030030I06Rik, ENSMUSG00000097705, Vnn3, Arg1, ENSMUSG00000112758, Epb41l2, Arhgap18, Calhm6, Dse, Nt5dc1, Hdac2, Tube1, Fam229b, Fyn, Slc60a2b, ENSMUSG00000097890, Slc16a10,
Amd1, Cdk19, ENSMUSG00000038491, Cd164, Cep57l1, Sesn1, Ostm1, Prep, Gopc, Gm47580, Nus1, Gm47644, Cep85l, Gm47641, Asf1a, Mcm9, Man1a, Gm16998, Msl3l2, Hsf2, 4930467K11Rik, Gcc2, Septin10, Sowahc, Mcu,
ENSMUSG00000071280, Micu1, Chst3, Slc29a3, Sgpl1, Tysnd1, Vps26a, Kifbp, ENSMUSG00000105203, Ddx50, Ccar1, Dna2, Sirt1, Dnajc12, Ctnna3, Gm31763, Gm32255, Arid5b, Tmem26, Cdk1, Ube2d1, Zwint, Ddt, Gstt3, Gm20441,
Mif, Gm5134, Pcnt, Lss, Adarb1, Itgb2, Pttg1ip, Sumo3, Gm49325, Pfkl, Cstb, Syde1, ENSMUSG00000112021, Gm47015, Bsg, Gm25794, Stk11, Cbarp, Atp5f1d, Cirbp, Gamt, 2310011J03Rik, Mbd3, Uqcr11, Rexo1,
Abhd17a, Gm29093, Adat3, Scamp4, Csnk1g2, Dot1l, Oaz1, Sgta, Thop1, Map2k2, Zbtb7a, Pias4, Pip5k1c, Cactin, Mfsd12, Fzr1, Nfic, Celf5, Ankrd24, AU041133, Gm4924, Tdg, Hcfc2, Gm38560, Ric8b,
Abtb3, Pwp1, Rtcb, Fbxo7, ENSMUSG00000097692, 1810014B01Rik, ENSMUSG00000054027, Gas2l3, Slc17a8, Scyl2, 1500026H17Rik, Actr6, Bltp3b, Tmpo, Elk3, Lta4h, Amdhd1, Ccdc38, Metap2, Plxnc1, Gm29684, Cradd, Gm33377, ENSMUSG00000094523, Atp2b1,
Galnt4, Gm48768, Dusp6, ENSMUSG00000112544, ENSMUSG00000112082, Gm34983, Gm18409, Rlig1, E2f7, Csrp2, Phlda1, Glipr1, Rab21, ENSMUSG00000112301, Cnot2, Gm31593, Rab3ip, ENSMUSG00000112627, Yeats4, Gm48772, Slc35e3, ENSMUSG00000112711, Dyrk2, ENSMUSG00000112402, Cand1,
Helb, Tmbim4, Rassf3, ENSMUSG00000111926, Ppm1h, Mir8104, Mon2, Usp15, ENSMUSG00000099088, Gm4129, Atp23, Cdk4, B4galnt1, Dtx3, F420014N23Rik, Dctn2, Ddit3, ENSMUSG00000092384, LOC139637967, Arhgap9, R3hdm2, Shmt2, Stat6, Nab2, Ptges3,
Ankrd52, ENSMUSG00000088393, Rnf41, Smarcc2, Mir8105, Esyt1, Gm29585, Pa2g4, Erbb3, Cdk2, Dgka, Tmem198b, Bloc1s1, Tespa1, Eif4enif1, Patz1, Pik3ip1, Gm12592, Limk2, Selenom, Pes1, Rnf215, Tbc1d10a, Ascc2, Zmat5,
Uqcr10, Nf2, Ewsr1, Rhbdd3, Tmed4, Zmiz2, Gm22123, ENSMUSG00000086839, Purb, Myo1g, Snora9, Snhg15, Gm11998, 4930512M02Rik, Plek, Ppp3r1, Pno1, Dnaaf10, Etaa1, ENSMUSG00000086468, Meis1, Rab1a, Sertad2, Lgalsl, Gm12037,
Vps54, Ugp2, Gm12043, Wdpcp, Mdh1, Otx1, Tmem17, Gm20456, Xpo1, Ahsa2, 1700030C12Rik, Gm47279, Pus10, Pex13, Rel, Bcl11a, ENSMUSG00000085167, Fancl, Prorsd1, ENSMUSG00000085165, Rtn4, Chac2, Stc2, Nsg2, Snrnp25,
Mpg, Nprl3, Lcp2, Ccng1, Gm12148, Pwwp2a, Rnf145, Garin3, Flt4, Mapk9, Mrnip, Sqstm1, Maml1, Canx, Hnrnph1, Phykpl, Xtbd1, Ube2b, Gm12204, Cdkl3, Ppp2ca, ENSMUSG00000093006, Uqcrq, Rad50, Slc22a5,
P4ha2, Fnip1, Cdc42se2, Hint1, Slc36a1, Atox1, Sap30l, 2010001A14Rik, Larp1, Cnot8, Gemin5, ENSMUSG00000087347, Zfp39, ENSMUSG00000086063, Rnf187, H2bc27, Guk1, 2310033P09Rik, ENSMUSG00000072898, Snap47, Jmjd4, Nlrp3, Mprip, Flcn, ENSMUSG00000087249,
Nt5m, Rasd1, Pemt, Gid4, Atpaf2, Llgl1, Flii, Shmt1, Tmem11, Usp22, Prpsap2, Ulk2, Akap10, Specc1, Ncor1, Zfp287, Trim16, Tvp23b, Hs3st3b1, Elac2, Zkscan6, Tmem220, Pfas, Borcs6, ENSMUSG00000072809,
Per1, Chd3, Cyb5d1, Naa38, Fxr2, Senp3, Tnfsf13os, Zbtb4, Nlgn2, Plscr3, Kctd11, Mir6924, Acap1, 2810408A11Rik, Neurl4, Gabarap, Dvl2, Arrb2, Psmb6, Camta2, Derl2, Mis12, Nlrp1b, Med31, 4930563E22Rik,
Ube2g1, ENSMUSG00000105756, P2rx5, Cluh, Pafah1b1, Mettl16, Sgsm2, Srr, Smg6, Hic1, Dph1, Wdr81, Prpf8, Scarf1, Slc43a2, ENSMUSG00000109715, Tlcd3a, Abr, ENSMUSG00000024205, Gosr1, Cpd, Blmh, Ssh2, Myo18a, Dhrs13,
Dhrs13os, Eral1, Fam222b, Rab34, Supt6, Sdf2, Bltp2, Spag5, Pigs, Nlk, Ccnq, Lyrm9, Nos2, Ksr1, Rab11fip4os1, ENSMUSG00000084969, Mir193a, Crlf3, Rnf135, Rhot1, 5730455P16Rik, Zfp207, Psmd11, C030013C21Rik, Gm17268,
Ccl8, Cct6b, Zfp830, Rffl, ENSMUSG00000111713, Slfn1, Slfn3, ENSMUSG00000064856, Mmp28, Ccl5, Ccl3, Ccl4, Wfdc17, Synrg, Aatf, Mrm1, Myo19, Pigw, Usp32, Med13, Tubd1, Rps6kb1, Ska2, Prr11, Mtmr4,
ENSMUSG00000084796, Mir142b, Mir142, Vezf1, Hlf, Cox11, Stxbp4, Utp18, Mbtd1, Nme2, Spag9, Ankrd40, Rsad1, Acsf2, Lrrc59, Samd14, Pdk2, Itga3, Kat7, Gm11520, Spop, Phb1, Phospho1, Abi3, Gngt2,
Igf2bp1, Gm29202, Cbx1, Nfe2l1, Mrpl10, Lrrc46, Tbx21, Kpnb1, Npepps, Mrpl45, Epop, Mllt6, Cisd3, Pcgf2, B230217C12Rik, Arl5c, Stard3, 1700003D09Rik, Mien1, Gm12352, Ikzf3, Ormdl3, Med24, Nr1d1, Gm12359,
Casc3, Wipf2, Cdc6, Top2a, Smarce1, Eif1, Klhl11, Acly, Odad4, Rab5c, Stat5a, Atp6v0a1, Retreg3, Tubg1, Plekhh3, Wnk4, Becn1, Tmem106a, ENSMUSG00000065820, Rdm1, ENSMUSG00000065767, ENSMUSG00000064702, Arl4d, Etv4, G6pc3,
Hdac5, Mir8101, Hrob, Tmub2, Slc25a39, Ccdc43, Kif18b, Nmt1, Nsf, Arf2, ENSMUSG00000106014, Cdc27, Myl4, Cyb561, Gm9910, Ddx42, Ccdc47, Snord104, Gm22711, ENSMUSG00000105884, Gm11706, Smurf2, ENSMUSG00000099125, Kpna2, Bptf,
Nol11, Prkca, Cep112, Axin2, ENSMUSG00000045065, Prkar1a, Abca8b, Map2k6, ENSMUSG00000087259, Slc39a11, Cog1, Nat9, Slc38a12, Ush1g, Otop2, Kctd2, Atp5pd, Armc7, Nt5c, Sumo2, Nup85, Mif4gd, Tmem94, Tsen54, Caskin2,
Unk, Unc13d, Wbp2, Fbf1, Galr2, Exoc7, Rnf157, Rhbdf2, Snhg16, Snord1c, Tmc8, Syngr2, Gm20708, Socs3, Cant1, Engase, Nptx1, Tepsin, Ndufaf8, Slc38a10, ENSMUSG00000085636, Faap100, Hgs, Arl16, Mcrip1,
P4hb, Alyref, Anapc11, Aspscr1, Dcxr, Fasn, Ccdc57, Slc16a3, Gm28192, Csnk1d, Ogfod3, Hexd, Foxk2, Qtgal, Rab10, Gm26520, Dtnb, Dnmt3a, Cenpo, Ptrhd1, Sf3b6, Ubxn2a, Rhob, Pum2, Wdr35,
Rdh14, E2f6, Rock2, Slc66a3, Odc1, Gm48398, Iah1, Rrm2, Gm48896, Kidins220, ENSMUSG00000113774, Trappc12, Eipr1, Tmem18, Gm29541, Hbp1, Tspan13, ENSMUSG00000114141, Ifrd1, Gm7008, Mir1938, Dock4, Zfp277, ENSMUSG00000112795, Ap4s1,
Heatr5a, Dtd2, ENSMUSG00000064489, Egln3, ENSMUSG00000094826, Snx6, Cfl2, ENSMUSG00000113209, Gm24296, Ralgapa1, ENSMUSG00000046747, ENSMUSG00000092949, Brms1l, Mbip, Mipol1, Prps1l3, Gemin2, Pnn, Prpf39, ENSMUSG00000113228, 9330151L19Rik, Gm49383, Pole2, Gm47545, Klhdc1,
Sos2, Sav1, Tmx1, Actr10, Daam1, Jkamp, L3hypdh, Mnat1, Hif1a, ENSMUSG00000087700, Snapc1, Gm39473, Sgpp1, Fntb, Churc1, Fut8, ENSMUSG00000112150, Gphn, Gm48226, Plek2, Plekhh1, Pigh, Rad51b, Zfp36l1, Gm30025,
Susd6, Gm47941, Srsf5, ENSMUSG00000112880, Zfyve1, Numb, Riox1, Gm26571, Acot1, Acot6, Pnma1, Mideas, Ptgr2, Fam161b, Coq6, Rnf113a2, Aldh6a1, Lin52, Ylpm1, Eif2b2, Mlh3, Acyp1, Jdp2, Gm47863, Ttll5,
Erg28, Angel1, Irf2bpl, Gstz1, Pomt2, Snw1, Sel1l, Foxn3, 1700064M15Rik, Kcnk13, Rps6ka5, Gpr68, Atxn3, Slc24a4, Rin3, Golga5, Gm45777, Ifi27l2a, Glrx5, ENSMUSG00000088789, ENSMUSG00000113722, Slc25a29, Gm26912, Zfp839, Gm48405,
Ppp1r13b, 5033406O09Rik, Atp5mj, Mir203, ENSMUSG00000103898, Gpr132, Btbd6, Tex22, Tedc1, ENSMUSG00000095170, Esyt2, Gm48079, Ncapg2, D430020J02Rik, Cdca7l, Sp8, Macc1, 2810429I04Rik, Asb13, Klf6, Idi1, Gm48574, Actn2, Heatr1, Lyst,
B3galnt2, AW209491, Inhba, Cdk13, Aoah, H2ac13, H2bc13, ENSMUSG00000105014, H3c10, H2ac14-ps, ENSMUSG00000105238, H2bc14, H4c11, H2ac15, H2bc15, ENSMUSG00000105580, H1f5, Gm11292, H2bc12, H2bc11, H2ac11, ENSMUSG00000105433, Zfp322a, H2bc9, H3c6,
H2bc7, H2ac7, Gm22452, H4c3, H1f2, H3c3, H2ac5-ps, ENSMUSG00000106595, H4c2, ENSMUSG00000075029, Cmah, ENSMUSG00000084788, Gm22013, Ripor2, Acot13, Tdp2, Mrs2, Cdkal1, Mboat1, Uqcrfs1, Dusp22, Exoc2, ENSMUSG00000056257, Gm54771, Serpinb6b,
Serpinb9, Tubb2a, Nrn1, ENSMUSG00000100760, ENSMUSG00000100932, ENSMUSG00000114665, Rreb1, Ssr1, Eef1e1, Gm47061, Gcnt2, Tmem14c, Tmem170b, ENSMUSG00000100071, Edn1, Ranbp9, Rnf182, Gm33195, Jarid2, ENSMUSG00000088189, Dtnbp1, Mylip, Dek, ENSMUSG00000114681, Zfp169,
ENSMUSG00000053181, Gm37238, Phf2, ENSMUSG00000086889, Bicd2, Spin1, Cks2, Auh, Hrh2, Simc1, Uimc1, Mxd3, Rgs14, Tmed9, B4galt7, B230219D22Rik, Txndc15, Macroh2a1, Tifab, ENSMUSG00000098328, Hnrnpa0, Idnk, Gm48295, Hnrnpk, Rmi1,
ENSMUSG00000102282, Slc35d2, Uqcrb, Ramacl, Ptdss1, Mterf3, Zfp712, ENSMUSG00000114516, Zfp595, Gm17039, Gm28044, Zfp953, Zfp58, Zfp738, Fastkd3, Mtrr, Srd5a1, Nsun2, Med10, Ice1, Ndufs6, Mrpl36, Lpcat1, Pdcd6, Sdha,
Ccdc127, Zfp72, ENSMUSG00000112964, Zfp825, Gm49763, Gm47467, Gm46430, ENSMUSG00000114366, Mctp1, ENSMUSG00000089827, ENSMUSG00000114554, Cetn3, ENSMUSG00000097793, Gm55122, Ccnh, Edil3, Ssbp2, Fam151b, Serinc5, Jmy, Scamp1, Ap3b1, Gm9776, ENSMUSG00000113631, Iqgap2,
Poc5, Gm48138, Hmgcr, Hexb, Gm5086, Gm35215, Naip2, Naip5, Naip6, Ccdc125, Ccnb1, Gm41043, Pik3r1, Mast4, Srek1, Erbin, Adamts6, Depdc1b, ENSMUSG00000090358, Plk2, Gm48533, Gpbp1, Mier3, Setd9-ps, Map3k1,
Il6st, Arl15, Mocs2, Parp8, Tmem267, 3110070M22Rik, Zbtb35, Gm3739, Kctd6, Cfap20dc, 4930455B14Rik, Thoc7, Gm48857, Gm48860, ENSMUSG00000114586, Gm47794, Ngly1, Top2b, Gm48163, Thrb, Rpl15, Nkiras1, Gm21738, Kcnk5, Anxa7,
Ppp3cb, 1810062O18Rik, Ndst2, Camk2g, Gm30108, Ap3m1, Adk, Kat6b, Samd8, Vdac2, ENSMUSG00000114352, Rps24, Zmiz1, Gm47920, Slmap, Hesx1, Gm49616, ENSMUSG00000093034, Tasor, Ccdc66, Tkt, Rft1, Glt8d1, Spcs1, Pbrm1,
Gnl3, Capn7, Hacl1, Btd, Gm49387, Ercc6, Gm49029, Mapk8, Glud1, Shld2, Gm49032, Ccser2, Ptger2, Gm49364, Gm49180, Txndc16, Gpr137c, Ero1a, Psmc6, Styx, Gnpnat1, ENSMUSG00000086124, ENSMUSG00000082475, Cnih1, Gm48933,
Cgrrf1, ENSMUSG00000061510, Gm18811, Ktn1, Tmem260, Gm37194, Tlr11, Tep1, Gm26782, Pnp2, Rnase6, Zfp219, Gm49086, Chd8, Gm43766, Sall2, Trav6n-6, Traj44, Traj43, Traj33, Traj29, Traj28, Traj27, Traj26, Traj25,
Traj19, Traj18, Traj17, Traj9, Traj7, ENSMUSG00000115767, Prmt5, Haus4, Psmb5, Acin1, 1700123O20Rik, Ngdn, Gm8894, Pck2, Gmpr2, Nedd8, Rabggta, Cbln3, Khnyn, Sdr39u1, Parp4, Cpap, Pspc1, Eef1akmt1, 1700039M10Rik,
Sap18, Mir3077, Zdhhc20, Rcbtb1, Cab39l, Setdb2, Mtmr6, Spata13, Kpna3, Ctsb, Fdft1, Neil2, Kif13b, Extl3, Nuggc, Pbk, Trim35, 1700001G11Rik, Dpysl2, Gm5464, Ppp2r2a, Kctd9, Cdca2, Chmp7, Tnfrsf10b,
Bin3, 9930012K11Rik, Sorbs3, Ppp3cc, Polr3d, Mir320, Reep4, Fhip2b, Dmtn, Xpo7, Gm4606, Rcbtb2, Sucla2, Lrch1, Gm4278, Lrrc63, Lcp1, Slc25a30, Gtf2f2, Tsc22d1, Gm49001, Dgkh, Rgcc, Kbtbd7, Diaph3,
Tdrd3, ENSMUSG00000115821, Mir5130, Kctd12, Mycbp2, Spry2, Gpc5, Tgds, Abcc4, Cldn10, Dnajc3, Rap2a, Ipo5, Stk24, Dock9, Gpr183, Pcca, Tmtc4, Rimoc1, Gm2093, Card6, Gm20957, Gm49095, Rictor, Nadk2,
Il7r, Dnajc21, Drosha, 6030458C11Rik, Basp1, Gm5468, Retreg1, Otulin, ENSMUSG00000115161, Dap, Marchf6, Cpq, Rida, Pop1, Stk3, Osr2, Ankrd46, Zfp706, Gm26766, Ubr5, Gm49312, Gm8705, Klf10, Atp6v1c1, Fzd6
